Organism: Homo sapiens
Source: Enrichr library HuBMAP ASCT plus B augmented w RNAseq Coexpression
Set type: marker genes of a cell type
Resource: https://hubmapconsortium.github.io/ccf-asct-reporter/

Genes (101):
- GRIA3 (glutamate ionotropic receptor AMPA type subunit 3)
- GFRA1 (GDNF family receptor alpha 1)
- DIXDC1 (DIX domain containing 1)
- NOVA1 (NOVA alternative splicing regulator 1)
- CDH2 (cadherin 2)
- MAGI1 (membrane associated guanylate kinase, WW and PDZ domain containing 1)
- COL4A2 (collagen type IV alpha 2 chain)
- FBXL7 (F-box and leucine rich repeat protein 7)
- GPC6 (glypican 6)
- ATRNL1 (attractin like 1)
- FGF2 (fibroblast growth factor 2)
- TRPC4 (transient receptor potential cation channel subfamily C member 4)
- PABPC5 (poly(A) binding protein cytoplasmic 5)
- PURG (purine rich element binding protein G)
- LRFN5 (leucine rich repeat and fibronectin type III domain containing 5)
- PCDH18 (protocadherin 18)
- HFM1 (helicase for meiosis 1)
- GUCY1A2 (guanylate cyclase 1 soluble subunit alpha 2)
- ETV1 (ETS variant transcription factor 1)
- CSRNP3 (cysteine and serine rich nuclear protein 3)
- NTM (neurotrimin)
- PDGFRA (platelet derived growth factor receptor alpha)
- GJA1 (gap junction protein alpha 1)
- CDH11 (cadherin 11)
- ADCYAP1R1 (ADCYAP receptor type I)
- CPE (carboxypeptidase E)
- ASTN1 (astrotactin 1)
- ASXL3 (ASXL transcriptional regulator 3)
- ADGRB3 (adhesion G protein-coupled receptor B3)
- TMEM200C (transmembrane protein 200C)
- ZFHX4 (zinc finger homeobox 4)
- NLGN1 (neuroligin 1)
- FAM13C (family with sequence similarity 13 member C)
- SEMA6D (semaphorin 6D)
- ROBO2 (roundabout guidance receptor 2)
- DPYSL3 (dihydropyrimidinase like 3)
- PRKG1 (protein kinase cGMP-dependent 1)
- CACNA2D1 (calcium voltage-gated channel auxiliary subunit alpha2delta 1)
- TCEAL7 (transcription elongation factor A like 7)
- ADGRL3 (adhesion G protein-coupled receptor L3)
- KCNJ8 (potassium inwardly rectifying channel subfamily J member 8)
- DZIP1 (DAZ interacting zinc finger protein 1)
- CDO1 (cysteine dioxygenase type 1)
- DKK3 (dickkopf Wnt signaling pathway inhibitor 3)
- PCDHB15 (protocadherin beta 15)
- COL4A1 (collagen type IV alpha 1 chain)
- ANK2 (ankyrin 2)
- TMEM35A (transmembrane protein 35A)
- PDZRN3 (PDZ domain containing ring finger 3)
- MAP2 (microtubule associated protein 2)
- PARD3B (par-3 family cell polarity regulator beta)
- LIFR (LIF receptor subunit alpha)
- CRMP1 (collapsin response mediator protein 1)
- EDIL3 (EGF like and discoidin domains 3)
- LDB2 (LIM domain binding 2)
- COL5A2 (collagen type V alpha 2 chain)
- PTPRD (protein tyrosine phosphatase receptor type D)
- THSD7A (thrombospondin type 1 domain containing 7A)
- ZNF521 (zinc finger protein 521)
- ZNF423 (zinc finger protein 423)
- MAP1B (microtubule associated protein 1B)
- KCNT2 (potassium sodium-activated channel subfamily T member 2)
- MMP16 (matrix metallopeptidase 16)
- AKAP12 (A-kinase anchoring protein 12)
- ITSN1 (intersectin 1)
- FNDC4 (fibronectin type III domain containing 4)
- FSTL1 (follistatin like 1)
- LOC105370456 (uncharacterized LOC105370456)
- CDR1 (cerebellar degeneration related 1)
- KCTD16 (potassium channel tetramerization domain containing 16)
- FERMT2 (FERM domain containing kindlin 2)
- PCDH17 (protocadherin 17)
- GAP43 (growth associated protein 43)
- STMN2 (stathmin 2)
- PTN (pleiotrophin)
- ADGRL2 (adhesion G protein-coupled receptor L2)
- SLIT2 (slit guidance ligand 2)
- FIGN (fidgetin, microtubule severing factor)
- LRCH2 (leucine rich repeats and calponin homology domain containing 2)
- RUNX1T1 (RUNX1 partner transcriptional co-repressor 1)
- COL11A1 (collagen type XI alpha 1 chain)
- TRO (trophinin)
- FAT3 (FAT atypical cadherin 3)
- SFRP1 (secreted frizzled related protein 1)
- SLC16A2 (solute carrier family 16 member 2)
- TTC28 (tetratricopeptide repeat domain 28)
- MPDZ (multiple PDZ domain crumbs cell polarity complex component)
- FAT4 (FAT atypical cadherin 4)
- MAGEL2 (MAGE family member L2)
- THY1 (Thy-1 cell surface antigen)
- PLPPR4 (phospholipid phosphatase related 4)
- DOK5 (docking protein 5)
- DCLK1 (doublecortin like kinase 1)
- SMARCA1 (SNF2 related chromatin remodeling ATPase 1)
- TENM3 (teneurin transmembrane protein 3)
- WASF3 (WASP family member 3)
- NES (nestin)
- TMEM47 (transmembrane protein 47)
- WNK3 (WNK lysine deficient protein kinase 3)
- PREX2 (phosphatidylinositol-3,4,5-trisphosphate dependent Rac exchange factor 2)
- ADAMTS3 (ADAM metallopeptidase with thrombospondin type 1 motif 3)

Gene set: Inh L2 Vip Slc6A16 (id:303)
